Gene list: corticoid layer of TuPal
Species: Mus musculus
Database: Enrichr library Allen Brain Atlas
Set type: genes expressed above or below the brain average in a brain structure
Resource: http://www.brain-map.org/

Up-regulated or higher (301):
Abcg2, Actl7a, Acy1, Adcy5, Adora2a, Adra2c, Aldh18a1, Ankrd60, Arg2, Arglu1, Arl11, Arl13b, Arr3, Aspn, Atf1, B3gnt2, Baz1a, Bcl9l, Bcr, Bfsp2, Bik, Btaf1, C10ORF10, C11ORF85, C12ORF50,
C1qtnf7, C4ORF26, C4ORF47, C6ORF211, Ca11, Cacna1h, Cacna2d3, Calr3, Capn9, Cav1, Cbr3, Ccm2, Ccnb1, Ccnc, Ccrl2, Cd3d, Cdc42ep3, Cdhr3, Cdk15, Cdk19, Ces5a, Chad, Chmp1b, Chrm4, Chst2,
Cldn10, Cnfn, Cnga1, Commd1, Cox15, Crabp2, Crem, Crisp2, Cryba1, Crybg3, Crygc, Cux2, Cxcl13, Cyp11a1, Cyp26a1, CYP3A7, Dbp, Ddb2, Dedd2, Dlx6, Dmrtb1, Dnaaf19, Dnajb4, Dnase1l3, Dnmbp,
Dock5, Drd1, Drd2, Drd3, Eaf2, Ears2, Ebf4, Efhc1, Efhc2, Epor, Eppin, Epx, Erlin1, Fastkd5, Fbxo36, Fbxo8, Fcer2a, Fcgr2b, Filip1, Flrt3, G3bp1, Garin1b, Gcat, Gnai3, Gnal,
Gng7, Gnrh1, Gpbar1, Gpr149, Gpr6, Gpr65, Gpr83, Gpr88, Gprin3, Gpx7, Gtf2h1, Guca1a, Gucy1a1, Gucy2d, Haus4, Heg1, Hfm1, Hhipl1, Hpse2, Hsd3b1, Htr1b, Htr5a, Iapp, Icos, Igbp1,
Il13ra1, Il2rg, Inf2, Ints12, Irak3, Isl1, Itga5, Itga9, Itgav, Itgb8, Kcna5, Kcne4, Kif18a, Kpna7, Kprp, Krt14, Lcn12, Lenep, Lhx6, Lingo3, Lipi, Llph, Lmbr1l, LOC101929327, Lrrk2,
Lrrtm3, Ltbr, Lysmd3, Mageb16, Magt1, Matn1, Mc4r, Mchr1, Meltf, Mep1a, MGC50722, Mrgprx3-ps, Mro, Mrtfa, Mst1r, Myo1b, Mzt1, Nanos1, Nat8, Nek5, Nfe2, Nphp1, Nr2c2ap, Nrp2, Nts,
Nup43, Nupr1, Or10p1, OR1S1, Osbpl8, Otof, Padi4, Papolb, Pard3, Pbld1, Pcdha6, Pcdhga7, PCDHGB3, Pde10a, Pde6a, Pde7b, Pde8b, Pds5b, Pdyn, Pebp4, Pgm3, Pik3c2b, Pitpnm2, Plac1, Pold1,
Polr3d, Pou2af1, Pou3f4, Ppp1r2, Ppp1r7, Prr15l, Ptgr1, Pts, Pttg1ip, Pum1, Ralgps2, Rarb, Rasd2, Rasgrp2, Rgs20, Rgs9, Rhcg, Rhebl1, Ric8b, Riok1, Rnpepl1, Rps6ka3, Rps6ka4, Rps6ka5, Rps6kl1,
Rubcnl, Runx3, Rwdd2b, Rxrg, Ryr1, S100a5, Sele, Serpina9, Sertad4, Wbp4, Sh2d1a, Sh3rf2, Slamf9, Slc12a1, Slc1a7, Slc22a1, SLC22A24, Slc22a3, Slc25a32, Slc26a5, Slc39a2, Slc43a1, Slc4a1, Slc4a11, Slpi,
Smurf2, Smyd1, Smyd3, Snip1, Sntg2, Snx11, Snx25, Spata13, Spats1, Srd5a2, Srpx, Ssh2, Stil, Strn, Sytl5, Tac1, Tasp1, Tbc1d16, Tbc1d8, Tcf15, Tcf21, Tmcc3, Tmem125, Tmem213, Tmem38b,
Tmem71, Tmem88, Tmtc1, Tmtc4, Tnfrsf17, Tomm70a, Trps1, UGT2B10, Uhrf1, Ung, Utrn, Vil1, Vrk2, Vwa2, Wdpcp, Wfs1, Wnt2, Zbed3, Zbtb8os, Zfat, Zfp217, Zfp41, Zfp516, Zfp770, Zscan12,
Zswim6

Down-regulated or lower (300):
Ipo5, Stard4, Slc2a8, Mageh1, Kcnj6, Synj2, Dip2a, Spcs2, Tbce, Bola1, Rbm15b, Ntf5, Cct8, Tfam, Kifap3, Ephb6, Rbm11, Glrb, Psma5, Slc26a7, Tmem150c, Polr2m, Ube2j1, Dstn, Erp44,
Rpp25, Rab3d, Gprasp1, Kif7, Kcna2, Hoxa5, Sdha, Zdhhc5, Ctps1, Podxl2, Fggy, Prkn, Dydc2, Wsb1, Jam3, Tars1, Ctif, Pik3c2a, Tmem39a, Ywhaq, Bend6, Dner, Klhl22, Ankrd24, Npdc1,
Dcn, Acsl6, Flt3, Rplp0, Pla2g7, Oat, Ddx3x, Tie1, Pdgfra, Klhdc10, Psmc1, Umps, Snapc3, Zmat4, Nme2, Nme5, Lamp1, Gnas, Insig1, Trim66, Zbtb4, Slc22a15, Adamtsl2, Capns1, Stk25,
Odf2, Dnm1, Rragc, Pfn2, Smad7, Gga3, Ntrk3, Apaf1, Des, Rabac1, Fgf23, Nol4, Ctbp1, Eftud2, Rhog, Fasn, Tubd1, Hcn4, Ywhah, Kif5c, Cacna1g, Plce1, Nckipsd, Htra2, Caskin1,
Adprh, App, Clk1, Nfasc, Hes3, Gfi1b, Atp6v1g2, C5ORF51, Astn2, Hexd, Neo1, Abhd8, Bbc3, Ccnt2, Zbtb42, Clec11a, Ebf3, Zeb2, Cdh22, Lamtor2, Stat6, Klhl14, Kcp, Klc1, Taf1,
Best1, Os9, Cib2, Rwdd2a, CTSV, Tmem242, Pgap4, Khdrbs2, Vapb, Sqle, Lmo4, Dap3, Cox7b, Nsun6, Iqsec1, Dmac2l, Atp6v1a, Col18a1, Marchf11, Sox5, Stard5, Crkl, Fgf13, Aifm3, Tubb2b,
Wscd1, Gpm6a, Grik1, Plp1, Kcnc2, Bach2, Synj1, Pid1, Rab44, Ppp1r9b, Med12l, Ppp2r1a, Mpdz, Scnm1, Hsp90b1, Lig3, Mtrr, Maea, Pcdhgc4, Sfn, Stmn2, Adam30, Fgfr2, Atp10a, Usp54,
Scarb2, Itpk1, Gls, Polr2a, Mapk11, Pcyox1, Flt1, Trim3, Tmem145, Abca2, Aktip, Mafk, Cadm3, Glis3, Dnajc6, Kctd3, Ate1, Bcl2l2, Cd82, TAZ, Ly6e, Aco2, Mast1, Adamts2, Rpl4,
Fnbp1, Rhbdd1, Chgb, Mrpl22, Slc46a2, Lynx1, Sdcbp, KIAA0930, Tbkbp1, Sparcl1, C14ORF93, Smyd2, Popdc3, Unc5b, Nap1l3, Rab31, Tmt1a, Phkb, Ttll5, Ndufs3, Adgrg1, Laptm4a, Rnf13, Septin7, Agrp,
Hdx, C16ORF58, Sirt2, Itsn1, Edil3, Pfdn2, Ift81, Syt4, Thy1, Dlat, Fbxl17, Lsamp, Snapc4, Prdm5, Trpc4ap, Acad9, Kif5a, Adrm1, Tnrc6a, Selenop, C17ORF62, Pfkl, SERPINA3, Tmem59l, Flvcr2,
Cd81, Slc37a2, Cmas, C11ORF74, Slc35b1, Limk1, Efna5, Tmem25, Atxn2l, Rgs5, Mtrex, Dock9, Ank, Aatk, Adipor2, Bcap31, Scg3, Ltn1, Scand1, Ring1, Csf1, Anxa11, Clec1a, Hspbp1, Bscl2,
Glb1, Uqcr11, Prep, Nars1, Psme3ip1, Kndc1, TUBA3E, Hspa8, Igfbp5, Clk3, Nrn1, Fxyd7, Selenon, Wdr77, Bcat1, Plcl1, Pex5l, Hspd1, Fam161b, Anln, Rhbdl1, Klhdc3, Syce1, Gria4, Csdc2
